Transcription factor: EGR2 (early growth response 2)
Species: Homo sapiens
Database: ChEA3 tissue library, cervix
Content: genes co-expressed with the factor in samples of this tissue

Co-expressed genes (300):
EGR3 NFKBIZ FOS ZNG1E LPAR6 BST1 CCN2 MYLIP DNAJB9 ZNF302 RP11-342F17.1 OFD1 TRIM13 FGF23 P2RX4 ATF7IP2 MYO9A GAPT TIPE2 TLR4 FOSB ZPR1 ATAD3C MAFF CLEC2D
XCL2 SINHCAFP3 C9orf72 IRF8 MAP3K13 RP11-44F14.1 KRT17P1 CPXM2 LCMT2 STX11 CPB1 RRN3P1 AC073055.2 CD3D NEUROD2 GIMAP4 C2orf76 RALYL CD52 RP11-139K1.2 TLR8 ZNG1B OTUD1 ATP8B4 GMFB
CTB-63M22.1 SUSD1 Z97634.3 CAMK2B RGS16 GPR34 GPR84 LGALS2 AC016708.2 C1orf54 CH17-60O17.11 IGHVII-44-2D RASGEF1B RP11-705C15.2 TANK ALG13 LPAR4 CH17-8C20.5 TRBC2 S100B TMSB4XP4 SLC51A PTGER4 DOCK2 CHRNA6
TNF CD2 ATP5F1EP2 SCYL3 TVP23A CLEC12A CADM1 RBM7 EIF1 ZNF350 GPR183 PNPLA8 AHDC1 OMG RP1-217P22.2 SLC9A4 ZEB2 SLC7A7 RP11-706O15.8 CCNH BMPR1B RUNX3 AC091633.2 BTG2 TNFSF13B
LY96 CLEC1B TRIM22 RILPL2 SAT1 KRT17P2 RGS1 GLRX BBIP1 QPCT SGK3 RSBN1L RNF130 NLRP3 COX17 LY86 AC090498.1 CYBB CCDC59 KCNJ2 EAF2 CD48 RNASE6 CLEC7A FGL2
DDIT3 RP11-48B14.1 FBXW12 GLIPR1 LRRC56 ENY2 CCL3L3 MS4A6A TTC7B TMBIM4 CTSS HAMP GMFG DUSP1 CCL3 CD36 GPM6A ESCO1 CERKL CD300E MARCHF1 PIK3AP1 ZNF713 CD69 TYROBP
LCP2 RHBG ALPK1 FCGR3A ANKRD22 DERL2 RP3-455J7.3 SELENOK RP11-382D8.5 PLAC8 RTN1 RPL24P2 USP15 CTD-2521M24.4 CCNI2 PIK3CG MRPS18C PCDHA5 GBP2 PDGFA RPL21P131 WTAP SDCCAG8 RPL36A-HNRNPH2 CHURC1-FNTB
CHST5 RP11-114H23.3 CYP3A43 CACNG2 GRM3 AL513523.1 AL513523.2 DUSP2 RPS23P7 CYTIP PECAM1 ZNF527 TM6SF1 S100A12 SH3BGRL IAH1 TFEC FBXO33 HLA-DMA CKLF-CMTM1 PLEK GZMK MPHOSPH8 JAKMIP2 FAM133B
CTD-2287O16.1 PILRA COMMD6 FAM204A ANAPC10 KGD4 SLAMF7 EIF1B CNOT2 REXO1L1P TREM1 ECD SRSF7 CCDC174 PLA2G2C CSF2RB ARHGEF6 CASP1 WASHC3 DHRS7 RP11-247I13.3 CENPC FCGR2B BCL2A1 FERMT3
CARD16 ZNG1A NPFFR1 PIGP CMTM7 HAVCR2 RPS27P29 NCALD PLEKHA3 TBC1D7 CCL4 AQP9 SHOC2 RP11-1046B16.1 AC013404.1 APOBEC3D AIF1 CD84 GIMAP7 POGLUT1 NOD2 CCL4L2 GPCPD1 LYZ KLHL6
SLC30A4 IGSF6 RHOH ADGRE3 NEDD4L TLR10 FGR ZNF665 RTP4 TMIGD3 NCF2 C17orf75 SLAMF6 ANKRD44 MTRNR2L3 TBXAS1 CTD-2061E19.1 CDKAL1 SERPINB9 CD53 RPS6KA6 TYW1B ZFAND5 BTBD19 RPL7P41
MTCO2P12 RP11-405L18.4 DNASE1L3 RP11-745O10.4 BAZ2B ANKUB1 SATB1 EVI2A MCOLN2 MYL12A LY9 CASP4 XXBAC-BCX360G3.2 XXBAC-BPG554J19.2 LPXN AC016739.2 CLEC4D FCN1 VPS29 CCL5 BTLA LAMTOR3 TMEM50B PLAAT4 LIAS
